# chondrocyte differentiation

Organism: Macaca mulatta
Source: Gene Ontology annotations
Aspect: biological process
Evidence codes: IBA biological aspect of ancestor; IEA electronic annotation; ISS sequence or structural similarity

The process in which a chondroblast acquires specialized structural and/or functional features of a chondrocyte. A chondrocyte is a polymorphic cell that forms cartilage.

Genes annotated directly (7):
- CCN3 (cellular communication network factor 3): involved in, IBA; IEA
- HMGA2 (high mobility group AT-hook 2): involved in, ISS
- RUNX2 (RUNX family transcription factor 2): involved in, IBA
- TGFB1 (transforming growth factor beta 1): involved in, IEA; ISS
- RUNX3 (RUNX family transcription factor 3): involved in, IBA
- SOX9 (SRY-box transcription factor 9): involved in, IBA; IEA; ISS
- RUNX1 (RUNX family transcription factor 1): involved in, IBA

Genes annotated directly: involved in, IEA (19):
ADAMTS12, BMP2, BMP4, BMPR1A, BMPR1B, COL2A1, CREB3L2, MUSTN1, NFIB, NPR2, OSR1, RB1, SLC26A2, SNX19, STIMATE, WNT10B, WNT2B, WNT5B, WNT7A

Further genes annotated to more specific terms (7):
BPNT2 SULF2 SULF1 NPPC ATF2 BMPR2 RARG

Identifier: GO:0002062
Parent terms: is a cell differentiation; part of cartilage development
Child terms with annotated genes: chondrocyte development (7); chondrocyte differentiation involved in endochondral bone morphogenesis (4)
